# Sinus Thrombosis, Intracranial

Organism: Homo sapiens
Source: DisGeNET, all sources
Class: Disease or Syndrome

Score 0.3 or more (2):
- F2 (coagulation factor II, thrombin)
- MTHFR (methylenetetrahydrofolate reductase)

Score below 0.1, mostly text-mined (15):
F5, CSF2, LAMC2, TSPAN33, APP, CBS, F3, LPA, MMP2, MT-TS1, PC, PLG, TIMP1, TIMP2, SMUG1

UMLS: C0037198
